Organism: Homo sapiens
Source: Harmonizome dataset DISEASES Text-mining Gene-Disease Association Evidence Scores 2025
Set type: disease
Association: gene-disease associations from automated text-mining of biomedical literature
Measurement: association by text-mining

Genes (399):
ADAMTS13 PRTN3 F2 F3 CRP MPO VWF ITGA2B THPO MPL ALB SERPINC1 TRIM21 C3 THBD HP CD4 POU2F3 GPT TNF SSB ITGB3 IL6 PF4 GP1BA
CD8A IFNA1 F8 IFNG PROCR IL1B TNFSF13B ITGA2 IFNA2 ACE F7 APOH PLAT IL10 B2M CD19 SELP IL1A IFNA17 CSF3 HPSE2 ACE2 IFNA10 IFNA6 IFNA16
IFNA14 IFNA8 IFNA21 IFNA7 IFNA5 IFNA4 IL4 IFNA13 IL5 CXCL8 IL2 CKB CKMT2 CKM CKMT1B CD5 CFH IL17A PF4V1 PLG C4B SERPINE1 TFPI C4A MYOM2
POMC CD34 MASP2 GP1BB FCAR ATP12A ATP4A CD46 GPT2 PROC HLA-DRB1 FCGR2A CD109 FCGR3A TTR PROS1 BTK MME ADA2 F10 FCGR3B MEFV NPPB NCAM1 GP6
SERPING1 F9 TNFRSF25 CD7 GP9 FCGRT FIP1L1 STX2 ETHE1 REN RHD ICAM1 ELANE CFP CD38 IL18 RO60 EPO PIK3C2A IL13 SERPINF2 TNFRSF13C CPB2 SYK CD40LG
FCGR2B CR2 CSF2 CNOT11 IFNB1 TGFB1 FN1 SELE CD52 C5 JAK2 LOC102723407 INS CD68 CFI ST8SIA2 F2R MBL2 SERPINA1 CCL2 C1S SDC1 CD40 CFHR1 KNG1
FCGR1A CD27 CTLA4 DGKE FOXP3 HLA-B TNFAIP3 VCAM1 SLC26A5 CD59 CD1B CD1A CXCL10 HLA-DQA1 CD2 PTH PECAM1 CD1E TLR7 TNFRSF8 CD79A BCR TLR4 CFB CD1D
AGT CD22 CD81 RNASE3 LTF KIT TPO SNRNP70 TLR9 ASPG CD55 MYH9 STX1A PRF1 HLA-A IL3 PLA2R1 CD1C IL22 PTPRC COL17A1 IL7 ANPEP CTSG ERVW-1
CD33 CXCL13 CD36 IL11 MYD88 F11 BCL2 WAS TMPRSS2 MVK MB TLR2 JAK1 SERPINF1 GZMB SCARB2 C1R PXDNL PXDN SCARB1 VTN TNFRSF13B PDGFRA CYP3A4 CCL3
IL33 TLR3 ABL1 ERV3-1 ERVFRD-1 BPI NFKB1 CLEC1B F5 MX1 CD163 CCL5 CFHR3 GFM1 NLRP3 TP53 FUT4 SAA1 DSG1 DST CD80 EXOC1 TG STAT3 SPN
LYST MTHFR STX11 UNC13D CD28 CFHR5 LRBA CD86 FLT3 EGF ITGAX IFIH1 IL3RA CD274 CXCL9 TNFRSF10A ADA SAA2 ITGB2 NBEAL2 STXBP2 SAA2-SAA4 AKT1 IL31 BCL6
MASP1 BSG PDCD1 MAG CCL17 SAA4 C1GALT1 MTOR P2RY12 HLA-DQB1 SELPLG NAAA C5AR1 STAT1 STAT5B PLCG2 FASLG ELN IL15 HLA-DQA2 TPMT DUSP1 A2M TNNI3 TIA1
TFRC STAT4 MMP9 RNASE2 GNLY CST3 SULT1A3 CXCR5 ADAM17 PIGA FURIN PIK3CD GATA1 EGFR JCHAIN C1GALT1C1 FLG CXCL12 RUNX1 ITGAL TAL1 SULT1A4 CCL11 SRC TNFRSF1A
ICOS AFF2 KITLG APOL1 CCL4 FAS DSG3 FLG2 CXCR4 ITGAM PLAU SELL MEST IL9 UROD IL2RA C1QBP CCL26 BLK SLAMF1 ANGPT2 IL5RA OGA IL4R EPX
AP2M1 WDR11 PIK3CB FERMT3 PIGR ITK PPBP IRAK4 CD209 PAX5 MYH14 THSD7A APCS G6PD IFNAR1 IL1RN PIK3CG PPIG SENP8 STAG1 DNTT PIK3CA CASP3 COMP HAMP
CYP2C9 CD79B TSLP CD44 TNFRSF10B AP3B1 GP5 TGM2 SERPINA5 GPA33 STAT5A CSF3R ANKRD26 COLEC11 AVP ERBB2 ACR IL1R1 ICAM3 MOG TNNT2 IRF5 CMA1 JUN

Gene set: Purpura
